Organism: Schizosaccharomyces pombe
Source: Gene Ontology annotations
Aspect: molecular function
Evidence codes: IBA biological aspect of ancestor

Genes annotated directly (1):
- atg3 (autophagy-associated protein Atg3): enables, IBA

GO term: Atg8-family conjugating enzyme activity
Isoenergetic transfer of an Atg8 family modifier from one protein to a phosphatidylethanolamine or phosphatidylserine on a membrane, via the reaction X-Atg8 + Y = Y-Atg8 + X.
Identifier: GO:0141046
Synonyms: APG8 conjugating enzyme activity; Atg8-like conjugating activity
Parent terms: is a ubiquitin-like protein conjugating enzyme activity
